Organism: Mus musculus
Source: Mouse Genome Informatics, Mammalian Phenotype annotations of single-gene genotypes

Genes whose perturbation gives this phenotype (35):
- Ago4 (argonaute RISC catalytic subunit 4): Ago4<tm1.1Peco>/Ago4<tm1.1Peco> PMID:22863743
- Ankrd31 (ankyrin repeat domain 31): Ankrd31<em1Atot>/Ankrd31<em1Atot> PMID:31000436
- Cep63 (centrosomal protein 63): Cep63<Gt(EUCE0251h11)Hmgu>/Cep63<Gt(EUCE0251h11)Hmgu> PMID:26158450
- Dmrtb1 (DMRT-like family B with proline-rich C-terminal, 1): Dmrtb1<tm1.1Zark>/Dmrtb1<tm1.1Zark> PMID:25249458
- Fbxo47 (F-box protein 47): Fbxo47<em1Keish>/Fbxo47<em1Keish> PMID:35310947
- Gt(ROSA)26Sor (gene trap ROSA 26, Philippe Soriano): Gt(ROSA)26Sor<tm1(RNU6-RNAi:Rad18)Wbaa>/Gt(ROSA)26Sor<+> PMID:21807948
- Hfm1 (helicase for meiosis 1): Hfm1<Gt(OST347241)Lex>/Hfm1<Gt(OST347241)Lex> PMID:23555294
- Hormad1 (HORMA domain containing 1): Hormad1<tm1Atot>/Hormad1<tm1Atot> PMID:21478856; Hormad1<tm1.2Atot>/Hormad1<tm1.2Atot> PMID:21478856
- Hsf1 (heat shock factor 1): Hsf1<tm1Ijb>/Hsf1<tm1Ijb> PMID:21690297
- Hsf2 (heat shock factor 2): Hsf2<tm1Mmr>/Hsf2<tm1Mmr> PMID:12032072
- Kctd19 (potassium channel tetramerisation domain containing 19): Kctd19<em1Osb>/Kctd19<em1Osb> PMID:33961623
- Mcmdc2 (minichromosome maintenance domain containing 2): Mcmdc2<tm3b(EUCOMM)Hmgu>/Mcmdc2<tm3b(EUCOMM)Hmgu> PMID:27760146
- Mei4 (meiotic double-stranded break formation protein 4): Mei4<tm1Bdm>/Mei4<tm1Bdm> PMID:20551173
- Meioc (meiosis specific with coiled-coil domain): Meioc<tm1a(KOMP)Wtsi>/Meioc<tm1a(KOMP)Wtsi> PMID:26742488
- Meiosin (meiosis initiator): Meiosin<em1Keish>/Meiosin<em1Keish> PMID:32032549
- Mir202 (microRNA 202): Mir202<em1Hncs>/Mir202<em1Hncs> PMID:35712867
- Msh5 (mutS homolog 5): Msh5<tm1Htr>/Msh5<tm1Htr> PMID:21915857
- Mybl1 (Myb proto-oncogene like 1): Mybl1<tm1Epr>/Mybl1<tm1Epr> PMID:21750041; Mybl1<repro9>/Mybl1<repro9> PMID:21750041; Mybl1<repro9>/Mybl1<tm1Epr> PMID:21750041
- Rad21l (RAD21-like (S. pombe)): Rad21l<tm1Amp>/Rad21l<tm1Amp> PMID:21743440; Rad21l<tm1Yow>/Rad21l<tm1Yow> PMID:24589552
- Rec114 (REC114 meiotic recombination protein): Rec114<tm1(KOMP)Wtsi>/Rec114<tm1(KOMP)Wtsi> PMID:30569039; Rec114<tm1.2(KOMP)Wtsi>/Rec114<tm1.2(KOMP)Wtsi> PMID:30569039
- Rec8 (REC8 meiotic recombination protein): Rec8<mei8>/Rec8<mei8> PMID:24589552
- Spata22 (spermatogenesis associated 22): Spata22<tm1a(KOMP)Wtsi>/Spata22<tm1a(KOMP)Wtsi> PMID:28297563
- Spdya (speedy/RINGO cell cycle regulator family, member A): Spdya<tm1.1Klad>/Spdya<tm1.1Klad> PMID:28031483
- Spo11 (SPO11 initiator of meiotic double stranded breaks): Spo11<tm1Nki>/Spo11<tm1Nki> PMID:21807948; Spo11<tm1Mjn>/Spo11<tm1Mjn> PMID:27760146; Spo11<tm1Bdm>/Spo11<tm1Bdm> PMID:23754961
- Stag3 (STAG3 cohesin complex component): Stag3<tm1e.1(KOMP)Wtsi>/Stag3<tm1e.1(KOMP)Wtsi> PMID:30853435
- Syce1: Syce1<tm1Hgu>/Syce1<tm1Hgu> PMID:19247432
- Syce3: Syce3<tm1Rben>/Syce3<tm1Rben> PMID:21637789
- Tdrd9 (tudor domain containing 9): Tdrd9<tm1.1Chum>/Tdrd9<tm1.1Chum> PMID:20059948
- Tdrkh (tudor and KH domain containing protein): Tdrkh<tm1.2Hfl>/Tdrkh<tm1.2Hfl> PMID:23714778
- Terb2 (telomere repeat binding bouquet formation protein 2): Terb2<em1Leim>/Terb2<em1Leim> PMID:30718482; Terb2<em2Leim>/Terb2<em2Leim> PMID:30718482
- Tet1 (tet methylcytosine dioxygenase 1): Tet1<Gt(RRG140)Byg>/Tet1<Gt(RRG140)Byg> PMID:23151479
- Top6bl (TOP6B like initiator of meiotic double strand breaks): Top6bl<em1Arte>/Top6bl<em2Arte> PMID:26917764; Top6bl<em2Arte>/Top6bl<em2Arte> PMID:26917764
- Trip13 (thyroid hormone receptor interactor 13): Trip13<Gt(RRB047)Byg>/Trip13<Gt(RRB047)Byg> PMID:20711356; Trip13<Gt(CH0621)Wtsi>/Trip13<Gt(CH0621)Wtsi> PMID:20711356
- Ube2b (ubiquitin-conjugating enzyme E2B): Ube2b<tm1Jhjh>/Ube2b<tm1Jhjh> PMID:12556476
- Zc3hc1 (zinc finger, C3HC type 1): Zc3hc1<tm1.2Jduy>/Zc3hc1<tm1.2Jduy> PMID:22696294

Phenotype: abnormal synaptonemal complex
an anomaly in the formation of the proteinaceous structure involved in the pairing of homologous chromosomes during first prophase of meiosis
Identifier: MP:0009452
Parent terms: is a abnormal meiosis
